# immature T cell proliferation

Organism: Bos taurus
Source: Gene Ontology annotations
Aspect: biological process
Evidence codes: IEA electronic annotation

The expansion of an immature T cell population by cell division.

Genes annotated directly (1):
- ICAM3 (intercellular adhesion molecule 3): involved in, IEA

Identifier: GO:0033079
Parent terms: is a T cell proliferation
